Disease: female infertility
Species: Homo sapiens
Database: GenCC gene-disease validity submissions
Identifier: MONDO:0021124

Genes (1):
- BTG4 (BTG anti-proliferation factor 4): moderate (autosomal recessive, Franklin by Genoox) PMID:32502391
